Set: gamma-tubulin complex
Species: Homo sapiens
Database: Harmonizome dataset GO Cellular Component Annotations 2015
Description: A multiprotein complex composed of gamma-tubulin and other non-tubulin proteins. Gamma-tubulin complexes are localized to microtubule organizing centers, and play an important role in the nucleation of microtubules. The number and complexity of non-tubulin proteins associated with these complexes varies between species. (Gene Ontology, GO_0000930)
Link: http://amigo.geneontology.org/amigo/term/GO:0000930
Set type: cellular component

Genes (15):
TUBGCP6, TUBG1, TOPORS, CKAP5, BRCA1, TUBG2, MZT1, TUBGCP4, MZT2A, UXT, CPAP, MZT2B, BLOC1S2, CEP290, TUBGCP5
